GO term: negative regulation of inflammatory response
Species: Gallus gallus
Database: Gene Ontology annotations
Description: Any process that stops, prevents, or reduces the frequency, rate or extent of the inflammatory response.
Identifier: GO:0050728
Synonyms: anti-inflammatory response; down regulation of inflammatory response; down-regulation of inflammatory response; downregulation of inflammatory response
Parent terms: is a negative regulation of defense response; is a negative regulation of response to external stimulus; is a regulation of inflammatory response
Regulates: negatively regulates inflammatory response
Child terms with annotated genes: negative regulation of chronic inflammatory response (1); negative regulation of inflammatory response to antigenic stimulus (2); negative regulation of respiratory burst involved in inflammatory response (1); negative regulation of inflammatory response to wounding (4); negative regulation of neuroinflammatory response (10)
Aspect: biological process
Evidence codes: IBA biological aspect of ancestor; IEA electronic annotation; ISS sequence or structural similarity

Genes annotated directly (1):
- GATA3 (GATA binding protein 3): involved in, ISS; IEA

Genes annotated directly: involved in, IEA (37):
AHR1A, ALOX5, APOA1, ARNT, AXL, C1QTNF3, CCN3, CDH5, ENPP3, FAM76B, FFAR4, FXR1, GHRL, GHSR, GPER1, IL22RA1, ISL1, LPCAT3, LRFN5, MACIR, MFHAS1, MVK, NFATC1, NFKB1, NLRC3,
NR1D1, NR1D2, NR4A3, PPARA, PTPN6, RB1, SHARPIN, SMPDL3B, TRIM45, TRIM65, UBAC2, VPS35

Genes annotated directly: involved in, IBA; IEA (6):
NR1H3 IL10 FEM1A TNFAIP3 TNFAIP6 OTU

Genes annotated directly: involved in, IBA (5):
LOC419888, IL22, FNDC4, PRMT2IP, UACA

Further genes annotated to more specific terms (15):
- CST7 (cystatin F)
- EXTL3 (exostosin like glycosyltransferase 3)
- IGF1 (insulin like growth factor 1)
- PSMA1 (proteasome subunit alpha 1)
- MKRN2 (makorin ring finger protein 2)
- CD200 (CD200 molecule)
- STAT3 (signal transducer and activator of transcription 3)
- CD200L (CD200 molecule-like)
- TNFRSF1B (TNF receptor superfamily member 1B)
- DSG2 (desmoglein 2)
- SBNO1 (strawberry notch homolog 1)
- TREM2 (triggering receptor expressed on myeloid cells 2)
- A0A8V0ZVA9
- SYT11 (synaptotagmin 11)
- LOC770026 (OX-2 membrane glycoprotein-like)
